Relations of Homo sapiens DLL4 in curated interaction databases, through Pathway Commons

DLL4 interacts with NOTCH1 (HPRD) [PMID 10837024]; NOTCH4 (HPRD) [PMID 11739188, 12814948]; SYNJ2BP (IntAct) [PMID 24025447].